Organism: Homo sapiens
Source: GenCC gene-disease validity submissions

Genes (1):
- FREM2 (FRAS1 related extracellular matrix 2): supportive (autosomal recessive, Orphanet) PMID:29688405

Disease: complete cryptophthalmia
Identifier: MONDO:0020360
